Organism: Mus musculus
Source: Mouse Genome Informatics, Mammalian Phenotype annotations of single-gene genotypes

Genes whose perturbation gives this phenotype (4):
- Abhd5 (abhydrolase domain containing 5): Abhd5<tm1.1Rze>/Abhd5<tm1.1Rze> PMID:20023287
- Lpin1 (lipin 1): Lpin1<fld>/Lpin1<fld> PMID:2050689
- Galnt2 (polypeptide N-acetylgalactosaminyltransferase 2): Galnt2<tm1.2Mrl>/Galnt2<tm1.2Mrl> PMID:27508872
- Lmf1 (lipase maturation factor 1): Lmf1<cld>/Lmf1<cld> PMID:6857276; Lmf1<Gt(OST195742)Lex>/Lmf1<Gt(OST195742)Lex> PMID:25302068

Further genes annotated to more specific terms (2):
Abhd12, Cebpb

Phenotype: decreased triglyceride lipase activity
reduced ability to catalyze the reaction: triacylglycerol + H2O = diacylglycerol + a fatty acid anion
Identifier: MP:0011582
Synonyms: decreased butyrinase activity; decreased cacordase activity; decreased capalase L; decreased glycerol ester hydrolase activity; decreased glycerol-ester hydrolase activity; decreased heparin releasable hepatic lipase
Parent terms: is a abnormal triglyceride lipase activity
Child terms with annotated genes: decreased lipoprotein lipase activity (4)
